fatty acid elongase activity
Sus scrofa, Gene Ontology annotations

Catalysis of the reaction: a very-long-chain acyl-CoA + H+ + malonyl-CoA = a very-long-chain 3-oxoacyl-CoA + CO2 + CoA. This reaction is the first (condensation) step of the four-step fatty acid elongation cycle in the endoplasmic reticulum that extends fatty acids of C-16 or longer with an additional 2-C unit.

Identifier: GO:0009922
Synonyms: elongation of very long chain fatty acids activity; ELOVL; very-long-chain 3-ketoacyl-CoA synthase; very-long-chain 3-oxoacyl-CoA synthase; very-long-chain beta-ketoacyl-CoA synthase
Parent terms: is a acyltransferase activity, transferring groups other than amino-acyl groups
Aspect: molecular function
Evidence codes: IBA biological aspect of ancestor; IEA electronic annotation

Genes annotated directly (2):
- ELOVL3 (ELOVL fatty acid elongase 3): enables, IEA
- ELOVL7 (ELOVL fatty acid elongase 7): enables, IEA

Genes annotated directly: enables, IEA; IBA (5):
- ELOVL1 (ELOVL fatty acid elongase 1)
- ELOVL2 (ELOVL fatty acid elongase 2)
- ELOVL4 (ELOVL fatty acid elongase 4)
- ELOVL5 (ELOVL fatty acid elongase 5)
- ELOVL6 (ELOVL fatty acid elongase 6)
